Organism: Rattus norvegicus
Source: Rat Genome Database, Mammalian Phenotype annotations

Genes whose perturbation gives this phenotype (2):
- Kcnq1 (potassium voltage-gated channel subfamily Q member 1): PMID:16368876
- Nppb (natriuretic peptide B): PMID:26063669

Phenotype: prolonged QT interval
increase in the length of time required for ventricular depolarization and repolarization to occur, usually as a result of increased repolarization time, and is measured from the beginning of the QRS complex to the end of the T wave
Identifier: MP:0003233
Synonyms: increased QT interval; widened QT interval
Parent terms: is a abnormal QT interval
